Organism: Caenorhabditis elegans
Source: WormEnrichr library GO Cellular Component AutoRIF Predicted zscore
Set type: genes predicted for the term from their co-expression with genes already linked to it

Genes (199):
nefr-1, toe-1, ubr-4, T23H2.3, sinh-1, egl-45, apc-1, ints-3, npp-14, ubr-1, ego-1, trr-1, lem-2, ppm-1.D, duo-1, htp-3, ints-1, F25G6.9, atm-1, gsox-1, rga-3, klp-19, aspm-1, Y57A10A.1, rod-1,
sas-1, rmh-1, btf-1, npp-9, smgl-2, scc-3, Y48G1C.8, mip-2, scpr-1, ztf-20, herd-1, spin-4, ubr-5, emb-4, lin-13, rme-8, vps-18, prp-8, clk-2, npp-15, bmk-1, par-4, ccar-1, citk-2, attf-3,
arid-1, Y53F4B.9, heri-1, adpr-1, lin-5, cogc-1, eel-1, smc-4, hrde-1, mut-7, emb-5, R06F6.8, dhc-1, smgl-1, rpn-2, npp-8, mcm-2, mrp-7, lex-1, smc-3, his-59, polq-1, Y92H12BR.3, atl-1, C32D5.10,
let-716, bltp-2, icp-1, let-765, duo-3, gcn-2, hcp-1, phf-10, bath-34, snf-6, ecps-1, F54B3.1, tra-2, R119.1, teg-4, zyg-9, pole-1, him-1, xpd-1, wrn-1, B0511.12, mre-11, cmtr-1, dna-2, magu-1,
npp-3, hcp-2, top-3B, K12D12.5, snpc-4, msh-2, H05L14.2, morc-1, npp-21, mask-1, let-363, orc-1, set-9, sftb-1, ints-2, ZK688.5, depd-5, catp-6, rpb-2, ssl-1, sin-3, znfx-1, T24B8.7, mes-4, psme-4,
spt-5, mus-101, uba-2, ama-1, tbcd-1, T26A5.2, vps-11, isw-1, ani-1, sep-1, hum-2, Y35H6.3, T16G12.6, top-2, rig-4, met-2, npp-10, gex-3, tim-1, K05C4.4, ulp-2, dcr-1, tpp-2, smc-6, athp-1,
scc-2, let-711, scc-1, npp-6, athp-2, apc-2, mtr-4, Y41D4B.4, picd-1, denn-4, imb-3, mel-28, npp-11, hcp-4, ddx-19, hecd-1, cip-2A, ints-4, tbck-1, nmy-2, zfr-1, C30G12.6, rict-1, apc-17, snrp-200,
crml-1, cua-1, ythc-2, M116.5, cand-1, dgk-4, prg-1, nfi-1, dock-11, fcd-2, pold-1, cpsf-1, msh-6, drh-3, D1044.6, npp-12, dcaf-1, pid-5, glp-1, sqv-6, spd-5, alkb-8, parg-1, hira-1

Gene list: DNA-directed RNA polymerase III complex (GO:0005666)
